MITOCHONDRIAL COMPLEX I DEFICIENCY
Homo sapiens, Enrichr library DisGeNET

Set type: genes associated with a disease
Resource: https://www.disgenet.org

Genes (32):
NDUFB3 NDUFAF5 NDUFAF4 NDUFAF1 MT-ND5 NDUFS8 TMEM126B NDUFA11 NDUFV2 NDUFS6 STXBP1 TIMMDC1 MT-ND3 GDAP1 MT-ND1 NDUFB11 NDUFS1 NUBPL NDUFS3 NDUFA13 NDUFAF6 MT-ND6 NDUFS7 NDUFA10 NDUFA1
NDUFAF2 NDUFS2 NDUFB9 NDUFS4 FOXRED1 NDUFV1 NDUFAF3
